Set: vulva carcinoma
Species: Homo sapiens
Database: Harmonizome dataset DISEASES Text-mining Gene-Disease Association Evidence Scores
Description: A vulva cancer that has_material_basis_in abnormally proliferating cells derives_from epithelial cells. (Human Disease Ontology, DOID_1294)
Set type: disease
Association: gene-disease associations from automated text-mining of biomedical literature
Measurement: association by text-mining

Genes (72):
TP53 ZNF652 PIP KRT13 KRT20 CDKN2A KRT7 NHERF2 RRAS ANKRD11 EGFR CD6 PERP ERBB2 ZC3H12D FABP5 OR2AG1 FSCN1 MIR100 SCN10A CSTA HLA-E UPK3A DSC3 SLC10A2
KRT15 EFNA1 IVL CA9 CCND1 CD44 TFG CA12 KRT8 CLDN3 HPD RNASEH2A ROCK1P1 MCRIP2 SFN MIR223 JUP ROCK1 CDKN1A MFGE8 PENK CHKA RBL2 FGF4 CASP2
CLDN5 SLC17A5 RPS6 LGALS4 EPHA2 TGFB1 CDKN1C MICA PGR CD86 CLDN7 S100A8 MMP12 ITGA2 MYC FOXP3 PTHLH CDK2 CDH1 IFNA1 ESR1 GUSB
